Kinase: RPS6KA5 (ribosomal protein S6 kinase A5)
Species: Homo sapiens
Database: KEA3, PhosphoNetworks.rawKSI library
Content: substrates found on protein microarrays (PhosphoNetworks)

Substrates (76):
- AGER (advanced glycosylation end-product specific receptor)
- ANKS1A (ankyrin repeat and sterile alpha motif domain containing 1A)
- ASAP2 (ArfGAP with SH3 domain, ankyrin repeat and PH domain 2)
- ASAP3 (ArfGAP with SH3 domain, ankyrin repeat and PH domain 3)
- ATF6 (activating transcription factor 6)
- BFAR (bifunctional apoptosis regulator)
- BMX (BMX non-receptor tyrosine kinase)
- CAMKK1 (calcium/calmodulin dependent protein kinase kinase 1)
- CCM2 (CCM2 scaffold protein)
- CEP43 (centrosomal protein 43)
- CHEK2 (checkpoint kinase 2)
- CRIP2 (cysteine rich protein 2)
- CSDE1 (cold shock domain containing E1)
- CSRP3 (cysteine and glycine rich protein 3)
- CSTF2T (cleavage stimulation factor subunit 2 tau variant)
- EIF4B (eukaryotic translation initiation factor 4B)
- EIF4H (eukaryotic translation initiation factor 4H)
- ETF1 (eukaryotic translation termination factor 1)
- EXOSC7 (exosome component 7)
- FIP1L1 (factor interacting with PAPOLA and CPSF1)
- GPBP1L1 (GC-rich promoter binding protein 1 like 1)
- HCLS1 (hematopoietic cell-specific Lyn substrate 1)
- HHAT (hedgehog acyltransferase)
- HLCS (holocarboxylase synthetase)
- HPCA (hippocalcin)
- IL17B (interleukin 17B)
- IRF3 (interferon regulatory factor 3)
- KLHL25 (kelch like family member 25)
- LAS1L (LAS1 like ribosome biogenesis factor)
- LIG1 (DNA ligase 1)
- LRRFIP1 (LRR binding FLII interacting protein 1)
- LUZP1 (leucine zipper protein 1)
- MACROD1 (mono-ADP ribosylhydrolase 1)
- MAGEB6 (MAGE family member B6)
- MAPK1 (mitogen-activated protein kinase 1)
- MCM2 (minichromosome maintenance complex component 2)
- MDM4 (MDM4 regulator of p53)
- MLX (MAX dimerization protein MLX)
- MRPL51 (mitochondrial ribosomal protein L51)
- MTA1 (metastasis associated 1)
- MYCN (MYCN proto-oncogene, bHLH transcription factor)
- NCBP2 (nuclear cap binding protein subunit 2)
- NDUFS1 (NADH:ubiquinone oxidoreductase core subunit S1)
- NEUROD1 (neuronal differentiation 1)
- NR1I2 (nuclear receptor subfamily 1 group I member 2)
- NRIP2 (nuclear receptor interacting protein 2)
- PAX4 (paired box 4)
- POP7 (POP7 ribonuclease P/MRP subunit)
- PPP2R5D (protein phosphatase 2 regulatory subunit B'delta)
- PRKACA (protein kinase cAMP-activated catalytic subunit alpha)
- PRKACB (protein kinase cAMP-activated catalytic subunit beta)
- PRKAR1A (protein kinase cAMP-dependent type I regulatory subunit alpha)
- PRKCD (protein kinase C delta)
- PRPF3 (pre-mRNA processing factor 3)
- R3HDM2 (R3H domain containing 2)
- RBM17 (RNA binding motif protein 17)
- RXRG (retinoid X receptor gamma)
- SFMBT1 (Scm like with four mbt domains 1)
- SRXN1 (sulfiredoxin 1)
- SSX3 (SSX family member 3)
- TBC1D10B (TBC1 domain family member 10B)
- TBX20 (T-box transcription factor 20)
- TDP2 (tyrosyl-DNA phosphodiesterase 2)
- TFAM (transcription factor A, mitochondrial)
- TIMM10B (translocase of inner mitochondrial membrane 10B)
- UBXN1 (UBX domain protein 1)
- UHMK1 (U2AF homology motif kinase 1)
- WDR45B (WD repeat domain 45B)
- XPA (XPA, DNA damage recognition and repair factor)
- XRCC4 (X-ray repair cross complementing 4)
- ZBTB18 (zinc finger and BTB domain containing 18)
- ZC3H7A (zinc finger CCCH-type containing 7A)
- ZHX1 (zinc fingers and homeoboxes 1)
- ZIC4 (Zic family zinc finger 4)
- ZMYM3 (zinc finger MYM-type containing 3)
- ZNF75A (zinc finger protein 75A)
